immunoproteasome (mouse)
Mus musculus, Enrichr library CORUM

Set type: subunits of a protein complex or assembly
Resource: http://mips.helmholtz-muenchen.de/genre/proj/corum/

Genes (14):
Gm5406, Gm6542, Psma1, Psma2, Psma5, Psma6, Psma7, Psmb1, Psmb10, Psmb2, Psmb3, Psmb4, Psmb8, Psmb9
